# regulation of RNA stability

Organism: Gallus gallus
Source: Gene Ontology annotations
Aspect: biological process
Evidence codes: IEA electronic annotation

Any process that modulates the propensity of RNA molecules to degradation. Includes processes that both stabilize and destabilize RNAs.

Genes annotated directly (1):
- PARN (poly(A)-specific ribonuclease): involved in, IEA

Complexes and other annotated entities (2):
- lncRNA (ENSGALG00010000739.1): involved in, IEA
- lncRNA (ENSGALG00010000772.1): involved in, IEA

Further genes annotated to more specific terms (124):
A0A8V0YHR3, ADARB2, AGO2, AGO3, ALKBH5, ANGEL2, ARID5A, AXIN2, BOLL, CNOT1, CNOT4, CNOT7, CNOT8, CNOT9, CPEB3, CSDE1, DAZL, DCP1A, DCP1B, DCP2, DCPS, DDX49, DHX36, DIS3L2, DKC1,
DND1, E2F1, EIF4ENIF1, ELAVL4, FAM46B, FAM46C, FAM46D, FAM76B, FASTK, FASTKD1, FASTKD2, FASTKD3, FASTKD5, FMR1, FTO, FXR1, GDNF, GIGYF2, HELZ, HNRNPA0, HNRNPD, HNRNPU, IGF2BP1, IGF2BP2, IGF2BP3,
IKBKE, KHSRP, LARP1, LARP1B, LOC769510, LSM1, MAPKAPK2, MEIOC, METTL14, METTL16, METTL3, METTL4, MOV10, MYD88, NAF1, NANOS1, NOCT, NRDE2, NSUN2, PABPN1L, PAIP1, PAN2, PAN3, PAPD5, PAPD7,
PATL1, PATL2, PDE12, PHAX, PIAS4, PIWIL1, PLEKHN1, PNLDC1, PNPT1, PUM1, PUM2, QKI, RBM24, RBM33, RBM47, RC3H1, RC3H2, RIDA, RNH1, SAMD4A, SENP1, SRSF1, TARDBP, TBRG4, TENT5A,
THRAP3, TIRAP, TNRC6C, TRAF2, TRAF5, TRDMT1, TRIM71, UPF1, VIM, VIP, YBX1, YTHDF1, YTHDF2, YTHDF3, ZC3H12A, ZC3H12B, ZC3H12C, ZC3H12D, ZC3H14, ZC3H18, ZCCHC11, ZCCHC6, ZFP36L1, ZFP36L2

Identifier: GO:0043487
Parent terms: is a regulation of catabolic process; is a post-transcriptional regulation of gene expression; is a regulation of RNA metabolic process; is a regulation of biological quality
Regulates: regulates RNA catabolic process
Child terms with annotated genes: regulation of tRNA stability (3); regulation of mRNA stability (115); RNA stabilization (53); regulation of rRNA stability (1); RNA destabilization (58)
